paranodal junction assembly
Gallus gallus, Gene Ontology annotations

Formation of the junction between an axon and the glial cell that forms the myelin sheath. Paranodal junctions form at each paranode, i.e. at the ends of the unmyelinated nodes of Ranvier.

Identifier: GO:0030913
Synonyms: paranodal axoglial junction formation; paranodal junction biosynthesis; paranodal junction formation
Parent terms: is a cell-cell junction assembly; is a cellular component assembly involved in morphogenesis; part of myelin assembly
Aspect: biological process
Evidence codes: IEA electronic annotation

Genes annotated directly (2):
- CD9 (CD9 molecule): involved in, IEA
- CNTNAP1 (contactin associated protein 1): involved in, IEA
